Organism: Canis lupus familiaris
Source: Gene Ontology annotations
Aspect: biological process
Evidence codes: IEA electronic annotation; ISS sequence or structural similarity

Genes annotated directly (3):
- VEGFA (vascular endothelial growth factor A): involved in, ISS
- PDGFRA (platelet derived growth factor receptor alpha): involved in, IEA
- PDGFRB (platelet derived growth factor receptor beta): involved in, IEA

GO term: positive regulation of cell proliferation by VEGF-activated platelet derived growth factor receptor signaling pathway
The series of molecular signals initiated by vascular endothelial growth factor (VEGF) binding to a platelet-derived growth factor receptor (PDGFR) on the surface of a cell, which activates or increases the frequency, rate or extent of cell proliferation.
Identifier: GO:0038091
Synonyms: positive regulation of cell proliferation by VEGF-activated platelet derived growth factor receptor signalling pathway; positive regulation of cell proliferation by VEGF/PDGFR signaling pathway
Parent terms: is a positive regulation of cell population proliferation; is a VEGF-activated platelet-derived growth factor receptor signaling pathway
